integrin alpha9-beta1 complex
Xenopus tropicalis, Gene Ontology annotations

An integrin complex that comprises one alpha9 subunit and one beta1 subunit.

Identifier: GO:0034679
Synonyms: alpha9-beta1 integrin complex
Parent terms: is a integrin complex
Aspect: cellular component
Evidence codes: IBA biological aspect of ancestor

Genes annotated directly (1):
- itga9 (integrin subunit alpha 9): part of, IBA
